Macruronus magellanicus: curated Gene Ontology annotations
Source: UniProt-GOA
Evidence codes: ISS sequence or structural similarity

nucleoside triphosphate biosynthetic process (biological process, GO:0009142)
- nme2 (Nucleoside diphosphate kinase B): involved in, ISS

kinase activity (molecular function, GO:0016301)
- nme2: enables, ISS (has input L-threonine residue; has output O-phosphonato-L-threonine(2-) residue; has input L-serine residue; has output O-phospho-L-serine(2-) residue)

nucleoside diphosphate kinase activity (molecular function, GO:0004550)
- nme2: enables, ISS; enables, ISS (has input dTDP(3-); has output dTTP(4-))

protein histidine kinase activity (molecular function, GO:0004673)
- nme2: enables, ISS

cytoplasm (cellular component, GO:0005737)
- nme2: located in, ISS

nucleus (cellular component, GO:0005634)
- nme2: located in, ISS
